Organism: Homo sapiens
Source: Harmonizome dataset GWASdb SNP-Disease Associations
Set type: disease
Association: gene-disease associations by manual GWAS curation
Measurement: genetic association by data aggregation from genome-wide association and other genetic association studies

Genes (23):
NKAIN3, CHODL, PERP, DAB1, CATSPER3, LOC284395, COL23A1, MAGI3, CCDC69, MSRA, KIF1B, ZC3HAV1, WWP2, DOCK2, GIGYF1, CCDC33, EXD2, E2F2, GABPA, VILL, SGSM3, ZSCAN29, CCDC85C

Set: bulimia nervosa
An eating disorder that is characterized by a cycle of binge eating (BULIMIA or bingeing) followed by inappropriate acts (purging) to avert weight gain. Purging methods often include self-induced VOMITING, use of LAXATIVES or DIURETICS, excessive exercise, and FASTING. (Experimental Factor Ontology, EFO_0005204)
Link: http://jjwanglab.org/gwasdb/gwasdb2/gwasdb2/go_trait/DOID:12129
